Organism: Bos taurus
Source: Gene Ontology annotations
Aspect: biological process
Evidence codes: IEA electronic annotation

Genes annotated directly (1):
- EMILIN1 (elastin microfibril interfacer 1): involved in, IEA

Further genes annotated to more specific terms (1):
- C5 (complement C5)

GO term: negative regulation of macrophage migration
Any process that stops, prevents or reduces the frequency, rate or extent of macrophage migration.
Identifier: GO:1905522
Synonyms: down regulation of macrophage migration; down-regulation of macrophage migration; downregulation of macrophage migration
Parent terms: is a negative regulation of mononuclear cell migration; is a regulation of macrophage migration
Regulates: negatively regulates macrophage migration
Child terms with annotated genes: negative regulation of macrophage chemotaxis (1)
